Variably Protease-Sensitive Prionopathy
Homo sapiens, DISEASES (Jensen lab), knowledge channel; confidence from 1 to 5

Identifier: AmyCo:36

Genes annotated directly (1):
- PRNP (prion protein (Kanno blood group)): confidence 4, AmyCo
